Compound: PD091763
Species: Homo sapiens
Database: Probes & Drugs

Targets (16):
- GABRP (gamma-aminobutyric acid type A receptor subunit pi): biochemical pActivity 6.79
- GABRB1 (gamma-aminobutyric acid type A receptor subunit beta1): biochemical pActivity 6.79
- GABRA4 (gamma-aminobutyric acid type A receptor subunit alpha4): biochemical pActivity 6.79
- GABRA3 (gamma-aminobutyric acid type A receptor subunit alpha3): biochemical pActivity 6.79
- GABRQ (gamma-aminobutyric acid type A receptor subunit theta): biochemical pActivity 6.79
- GABRB3 (gamma-aminobutyric acid type A receptor subunit beta3): biochemical pActivity 6.79
- GABRG1 (gamma-aminobutyric acid type A receptor subunit gamma1): biochemical pActivity 6.79
- GABRE (gamma-aminobutyric acid type A receptor subunit epsilon): biochemical pActivity 6.79
- GABRG2 (gamma-aminobutyric acid type A receptor subunit gamma2): biochemical pActivity 6.79
- GABRA2 (gamma-aminobutyric acid type A receptor subunit alpha2): biochemical pActivity 6.79
- GABRG3 (gamma-aminobutyric acid type A receptor subunit gamma3): biochemical pActivity 6.79
- GABRB2 (gamma-aminobutyric acid type A receptor subunit beta2): biochemical pActivity 6.79
- GABRA1 (gamma-aminobutyric acid type A receptor subunit alpha1): biochemical pActivity 6.79
- GABRD (gamma-aminobutyric acid type A receptor subunit delta): biochemical pActivity 6.79
- GABRA6 (gamma-aminobutyric acid type A receptor subunit alpha6): biochemical pActivity 6.79
- GABRA5 (gamma-aminobutyric acid type A receptor subunit alpha5): biochemical pActivity 6.79
